Juvenile myoclonic epilepsy ORPHA:307
Homo sapiens, Enrichr library Orphanet Augmented 2021

Set type: genes associated with a disease
Resource: http://www.orphadata.org/

Genes (108):
- DGKB (diacylglycerol kinase beta)
- CLVS2 (clavesin 2)
- NAPB (NSF attachment protein beta)
- RIMS1 (regulating synaptic membrane exocytosis 1)
- GRM7 (glutamate metabotropic receptor 7)
- UNC79 (unc-79 subunit of NALCN channel complex)
- CACNA1B (calcium voltage-gated channel subunit alpha1 B)
- CLASP2 (cytoplasmic linker associated protein 2)
- MAPT (microtubule associated protein tau)
- CTNNA2 (catenin alpha 2)
- AMER2 (APC membrane recruitment protein 2)
- FBXL2 (F-box and leucine rich repeat protein 2)
- GRIA2 (glutamate ionotropic receptor AMPA type subunit 2)
- FAM135B (family with sequence similarity 135 member B)
- ST8SIA3 (ST8 alpha-N-acetyl-neuraminide alpha-2,8-sialyltransferase 3)
- GRM3 (glutamate metabotropic receptor 3)
- SCD5 (stearoyl-CoA desaturase 5)
- CELF5 (CUGBP Elav-like family member 5)
- STMN4 (stathmin 4)
- KIF1B (kinesin family member 1B)
- KSR2 (kinase suppressor of ras 2)
- ADGRB3 (adhesion G protein-coupled receptor B3)
- RIMS2 (regulating synaptic membrane exocytosis 2)
- GARNL3 (GTPase activating Rap/RanGAP domain like 3)
- GABRD (gamma-aminobutyric acid type A receptor subunit delta)
- NTRK3 (neurotrophic receptor tyrosine kinase 3)
- ADAM22 (ADAM metallopeptidase domain 22)
- GRM1 (glutamate metabotropic receptor 1)
- LONRF2 (LON peptidase N-terminal domain and ring finger 2)
- LRRTM2 (leucine rich repeat transmembrane neuronal 2)
- BSN (bassoon presynaptic cytomatrix protein)
- ABI2 (abl interactor 2)
- PCLO (piccolo presynaptic cytomatrix protein)
- CNTNAP5 (contactin associated protein family member 5)
- TTYH1 (tweety family member 1)
- ARHGEF9 (Cdc42 guanine nucleotide exchange factor 9)
- INTU (inturned planar cell polarity protein)
- UNC80 (unc-80 subunit of NALCN channel complex)
- SCRT1 (scratch family transcriptional repressor 1)
- KCNB1 (potassium voltage-gated channel subfamily B member 1)
- GRIN2B (glutamate ionotropic receptor NMDA type subunit 2B)
- ATCAY (ATCAY kinesin light chain interacting caytaxin)
- TRPM3 (transient receptor potential cation channel subfamily M member 3)
- HTR5A (5-hydroxytryptamine receptor 5A)
- ZDHHC22 (zDHHC palmitoyltransferase 22)
- CACNB4 (calcium voltage-gated channel auxiliary subunit beta 4)
- SYT16 (synaptotagmin 16)
- VSTM2A (V-set and transmembrane domain containing 2A)
- SCN1A (sodium voltage-gated channel alpha subunit 1)
- TMEM130 (transmembrane protein 130)
- FUT9 (fucosyltransferase 9)
- CABP1 (calcium binding protein 1)
- LSAMP (limbic system associated membrane protein)
- CPLX2 (complexin 2)
- GABRG1 (gamma-aminobutyric acid type A receptor subunit gamma1)
- ADCYAP1R1 (ADCYAP receptor type I)
- SCG3 (secretogranin III)
- NRXN1 (neurexin 1)
- GABRA1 (gamma-aminobutyric acid type A receptor subunit alpha1)
- NCAN (neurocan)
- ADCY2 (adenylate cyclase 2)
- FTO (FTO alpha-ketoglutarate dependent dioxygenase)
- TNR (tenascin R)
- GDAP1L1 (ganglioside induced differentiation associated protein 1 like 1)
- JRK (Jrk helix-turn-helix protein)
- PEX5L (peroxisomal biogenesis factor 5 like)
- ASTN1 (astrotactin 1)
- GPM6B (glycoprotein M6B)
- FRRS1L (ferric chelate reductase 1 like)
- GAD2 (glutamate decarboxylase 2)
- CDKL5 (cyclin dependent kinase like 5)
- KCNQ3 (potassium voltage-gated channel subfamily Q member 3)
- DLG2 (discs large MAGUK scaffold protein 2)
- FAXC (failed axon connections homolog, metaxin like GST domain containing)
- EFHC1 (EF-hand domain containing 1)
- CNTN2 (contactin 2)
- CILK1 (ciliogenesis associated kinase 1)
- ZNF519 (zinc finger protein 519)
- STXBP5L (syntaxin binding protein 5L)
- KCNC1 (potassium voltage-gated channel subfamily C member 1)
- SNAP91 (synaptosome associated protein 91)
- CYP46A1 (cytochrome P450 family 46 subfamily A member 1)
- AP3B2 (adaptor related protein complex 3 subunit beta 2)
- ANKS1B (ankyrin repeat and sterile alpha motif domain containing 1B)
- SLC24A2 (solute carrier family 24 member 2)
- SRCIN1 (SRC kinase signaling inhibitor 1)
- SYNPR (synaptoporin)
- SRGAP3 (SLIT-ROBO Rho GTPase activating protein 3)
- UNC13A (unc-13 homolog A)
- NRXN3 (neurexin 3)
- CLCN2 (chloride voltage-gated channel 2)
- GRM5 (glutamate metabotropic receptor 5)
- KCNJ9 (potassium inwardly rectifying channel subfamily J member 9)
- GRIA4 (glutamate ionotropic receptor AMPA type subunit 4)
- MMD2 (monocyte to macrophage differentiation associated 2)
- PTPN5 (protein tyrosine phosphatase non-receptor type 5)
- ATP2B3 (ATPase plasma membrane Ca2+ transporting 3)
- GABRB2 (gamma-aminobutyric acid type A receptor subunit beta2)
- PPFIA2 (PPFI scaffold protein A2)
- MAGI2 (membrane associated guanylate kinase, WW and PDZ domain containing 2)
- ELAVL3 (ELAV like RNA binding protein 3)
- SRRM4 (serine/arginine repetitive matrix 4)
- TMEM151B (transmembrane protein 151B)
- SCN3B (sodium voltage-gated channel beta subunit 3)
- GABRG2 (gamma-aminobutyric acid type A receptor subunit gamma2)
- GPR137C (G protein-coupled receptor 137C)
- CHD5 (chromodomain helicase DNA binding protein 5)
- AMER3 (APC membrane recruitment protein 3)
